# Inh L3-5 Sst Cdh3 (id:311)

Organism: Homo sapiens
Source: Enrichr library HuBMAP ASCT plus B augmented w RNAseq Coexpression
Set type: marker genes of a cell type
Resource: https://hubmapconsortium.github.io/ccf-asct-reporter/

Genes (102):
- ADAMTS9 (ADAM metallopeptidase with thrombospondin type 1 motif 9)
- ADCY6 (adenylate cyclase 6)
- ADGRL2 (adhesion G protein-coupled receptor L2)
- ADGRL3 (adhesion G protein-coupled receptor L3)
- AIF1L (allograft inflammatory factor 1 like)
- ALDH7A1 (aldehyde dehydrogenase 7 family member A1)
- ANK2 (ankyrin 2)
- ASXL3 (ASXL transcriptional regulator 3)
- CACNA2D1 (calcium voltage-gated channel auxiliary subunit alpha2delta 1)
- CADPS2 (calcium dependent secretion activator 2)
- CAP2 (cyclase associated actin cytoskeleton regulatory protein 2)
- CGNL1 (cingulin like 1)
- CNN3 (calponin 3)
- COL14A1 (collagen type XIV alpha 1 chain)
- COL21A1 (collagen type XXI alpha 1 chain)
- COL4A5 (collagen type IV alpha 5 chain)
- CPE (carboxypeptidase E)
- CSRNP3 (cysteine and serine rich nuclear protein 3)
- DAB2IP (DAB2 interacting protein)
- DDAH1 (dimethylarginine dimethylaminohydrolase 1)
- DZIP1 (DAZ interacting zinc finger protein 1)
- EDNRA (endothelin receptor type A)
- EFNB2 (ephrin B2)
- EFNB3 (ephrin B3)
- EMILIN3 (elastin microfibril interfacer 3)
- ENAH (ENAH actin regulator)
- ENPEP (glutamyl aminopeptidase)
- ENTREP1 (endosomal transmembrane epsin interactor 1)
- EPB41L1 (erythrocyte membrane protein band 4.1 like 1)
- EPB41L4B (erythrocyte membrane protein band 4.1 like 4B)
- EPHA7 (EPH receptor A7)
- FAM13C (family with sequence similarity 13 member C)
- FAT1 (FAT atypical cadherin 1)
- FIGN (fidgetin, microtubule severing factor)
- FLRT3 (fibronectin leucine rich transmembrane protein 3)
- FRAS1 (Fraser extracellular matrix complex subunit 1)
- FREM1 (FRAS1 related extracellular matrix 1)
- FREM2 (FRAS1 related extracellular matrix 2)
- FRZB (frizzled related protein)
- GAREM1 (GRB2 associated regulator of MAPK1 subtype 1)
- GPC6 (glypican 6)
- GUCY1A2 (guanylate cyclase 1 soluble subunit alpha 2)
- HMGCLL1 (3-hydroxy-3-methylglutaryl-CoA lyase like 1)
- HS6ST2 (heparan sulfate 6-O-sulfotransferase 2)
- HSPA12A (heat shock protein family A (Hsp70) member 12A)
- ID4 (inhibitor of DNA binding 4)
- IGFBP5 (insulin like growth factor binding protein 5)
- IGSF3 (immunoglobulin superfamily member 3)
- KIAA1217 (KIAA1217)
- LGR4 (leucine rich repeat containing G protein-coupled receptor 4)
- LIFR (LIF receptor subunit alpha)
- LRCH2 (leucine rich repeats and calponin homology domain containing 2)
- LRIG3 (leucine rich repeats and immunoglobulin like domains 3)
- LRP4 (LDL receptor related protein 4)
- LRP6 (LDL receptor related protein 6)
- MAGI1 (membrane associated guanylate kinase, WW and PDZ domain containing 1)
- MAPK4 (mitogen-activated protein kinase 4)
- MARK1 (microtubule affinity regulating kinase 1)
- MPDZ (multiple PDZ domain crumbs cell polarity complex component)
- NCKAP1 (NCK associated protein 1)
- NEO1 (neogenin 1)
- NFIB (nuclear factor I B)
- NPNT (nephronectin)
- OBSL1 (obscurin like cytoskeletal adaptor 1)
- PARD3 (par-3 family cell polarity regulator)
- PARD3B (par-3 family cell polarity regulator beta)
- PCDH19 (protocadherin 19)
- PCDH7 (protocadherin 7)
- PCLO (piccolo presynaptic cytomatrix protein)
- PDZRN3 (PDZ domain containing ring finger 3)
- PKDCC (protein kinase domain containing, cytoplasmic)
- PLS3 (plastin 3)
- PPP1R9A (protein phosphatase 1 regulatory subunit 9A)
- PRIMA1 (proline rich membrane anchor 1)
- PRKG1 (protein kinase cGMP-dependent 1)
- PTPN21 (protein tyrosine phosphatase non-receptor type 21)
- PTPRD (protein tyrosine phosphatase receptor type D)
- PTPRF (protein tyrosine phosphatase receptor type F)
- PTPRG (protein tyrosine phosphatase receptor type G)
- QRFPR (pyroglutamylated RFamide peptide receptor)
- RAMP2 (receptor activity modifying protein 2)
- RAPGEF5 (Rap guanine nucleotide exchange factor 5)
- RBFOX2 (RNA binding fox-1 homolog 2)
- ROBO1 (roundabout guidance receptor 1)
- SEMA6D (semaphorin 6D)
- SH3D19 (SH3 domain containing 19)
- SLIT2 (slit guidance ligand 2)
- SMARCA1 (SNF2 related chromatin remodeling ATPase 1)
- SMOC2 (SPARC related modular calcium binding 2)
- SOX9 (SRY-box transcription factor 9)
- TEAD1 (TEA domain transcription factor 1)
- TJP1 (tight junction protein 1)
- TRABD2B (TraB domain containing 2B)
- TRIL (TLR4 interactor with leucine rich repeats)
- TSPAN11 (tetraspanin 11)
- TSPAN12 (tetraspanin 12)
- TSPAN6 (tetraspanin 6)
- UNC5C (unc-5 netrin receptor C)
- VANGL2 (VANGL planar cell polarity protein 2)
- YAP1 (Yes1 associated transcriptional regulator)
- ZNF423 (zinc finger protein 423)
- ZNF704 (zinc finger protein 704)
